LB2518-MEL
Homo sapiens, Harmonizome dataset COSMIC Cell Line Gene CNV Profiles

Set type: cell line
Association: gene-cell line associations by copy number variation of gene across cell lines
Measurement: copy number variation by microarray

Low copy number (7):
- LRRC37A4P (leucine rich repeat containing 37 member A4, pseudogene)
- LRRC37A3 (leucine rich repeat containing 37 member A3)
- ARL17A (ARF like GTPase 17A)
- GSTTP2 (glutathione S-transferase theta pseudogene 2)
- LOC391322 (D-dopachrome tautomerase-like)
- GSTT1 (glutathione S-transferase theta 1)
- ALG1L2 (ALG1 chitobiosyldiphosphodolichol beta-mannosyltransferase like 2)
